PLEKHM2 (Homo sapiens): relations recorded in curated interaction databases

PLEKHM2 interacts with ARL8A (BioGRID) [PMID 35844135]; ARL8B (BioGRID) [PMID 35844135, 36282215]; ATF6 (IntAct) [PMID 21915095]; BSDC1 (IntAct) [PMID 21915095]; CBR1 (IntAct/BioGRID) [PMID 26496610]; FAT1 (IntAct) [PMID 16979624]; IFITM1 (BioGRID) [PMID 34709727]; IFITM3 (BioGRID) [PMID 34709727]; KIF20A (BioGRID) [PMID 31586073]; KIF5B (BIND) [PMID 15905402]; KLC1 (HPRD) [PMID 15905402]; LAMTOR1 (BioGRID) [PMID 34079125]; OFD1 (IntAct/BioGRID) [PMID 26496610]; POLR2F (IntAct/BioGRID) [PMID 26496610]; PRKAG3 (IntAct) [PMID 21915095]; RAB7A (BioGRID) [PMID 34432599]; RAB9A (IntAct/DIP/BioGRID) [PMID 18787122, 23162002, 34079125]; SLC39A1 (IntAct/HPRD) [PMID 16169070]; TOP3B (BioGRID) [PMID 35748872].
PLEKHM2 is in a complex with KIF5B (CORUM) [PMID 15905402].